Therapeutic Target Database, clinical trial target

Drugs by highest clinical status
Phase 3: HMPL-004 (antagonist)


Target: Inflammation pathogenesis (IP)
